H3K36me3 MEL cell line mm9 (part 2 of 2)
Mus musculus, Enrichr library ENCODE Histone Modifications 2015

Set type: genes marked by a histone modification in a cell type, from ChIP-seq
Resource: http://genome.ucsc.edu/ENCODE/downloads.html

Genes, continued:
Mir30c-2, Mir30d, Mir30e, Mir3103, Mir3107, Mir3108, Mir3112, Mir322, Mir324, Mir326, Mir331, Mir343, Mir345, Mir3473a, Mir3473d, Mir3474, Mir351, Mir3572, Mir367, Mir423, Mir425, Mir466i, Mir467f, Mir468, Mir486,
Mir500, Mir503, Mir505, Mir5098, Mir5114, Mir5119, Mir5121, Mir5134, Mir546, Mir664, Mir677, Mir686, Mir687, Mir693, Mir695, Mir7-1, Mir700, Mir704, Mir706, Mir713, Mir718, Mir719, Mir761, Mir877, Mir9-2,
Mir92-1, Mir93, Mir98, Mir99b, Mirlet7a-1, Mirlet7c-2, Mirlet7d, Mirlet7e, Mirlet7f-1, Mirlet7f-2, Mirlet7g, Mirt1, Mis12, Miso1, Mki67, Mknk2, Mkrn2os, Mks1, Mlana, Mllt1, Mllt10, Mlx, Mm2pr, Mmab, Mmp11,
Mmp27, Mms22l, Mmut, Mnat1, Mnmip1, Mob3b, Mogat2, Mgat2, Morc3, Morf4l2, Morn5, Mospd1, Mov10, Mpg, Mpi, Mplkip, Mpp4, Mpv17, Mrc1, Mre11a, Mrfap1, Mrgbp, Mrgpre, Mrgprh, Mri1, Mrm1,
Mrm3, Mrpl12, Mrpl13, Mrpl17, Mrpl18, Mrpl19, Mrpl22, Mrpl27, Mrpl3, Mrpl32, Mrpl35, Mrpl36, Mrpl41, Mrpl44, Mrpl45, Mrpl51, Mrps10, Mrps17, Mrps25, Mrps26, Mrps30, Mrps31, Mrps9, Mrs2, Ms4a2,
Msantd4, Msh4, Msh5, Msn, Msrb2, Mss51, Mst1r, Mtap, Mtarc1, Mtbp, Mtcp1, Mterf1a, Mterf2, Mterf4, Mtf2, Mtfr1, Mthfd1l, Mtmr1, Mtmr10, Mtmr6, Mtmr9, Mtpap, Mtr, Mtres1, Mtx2,
Mtx3, Muc13, Muc20, Mul1, Mvk, Mx2, Mxra8, Mybbp1a, Mybphl, Myg1, Myh11, Myl4, Myo1a, Nmi, Myo1f, Mypop, Myrfl, Mysm1, Naa38, Naa40, Nadsyn1, Naf1, Naglu, Naip2, Nanos2,
Narf, NAT6, Nat8f4, Ncapd2, Ncapg2, Ncaph, Ncaph2, Nckap1l, Ncoa1, Ncor1, Ndfip2, Ndrg3, Ndst2, Ndufa6, Ndufa7, Ndufa8, Ndufa9, Ndufaf7, Ndufb8, Ndufc1, Ndufs1, Ndufs4, Ndufs5, Ndufv3, Necab3,
Necap1, Nek11, Nek2, Nemf, Nepn, Net1, Neto2, Neu3, Neurl3, Nfkbid, Nfs1, Nfya, Nfyb, Nhej1, Nhlrc4, Nif3l1, Nifk, Ninj1, Nipa2, Nit1, Nkap, Nkapl, Nkiras1, Nkx1-2, Nkx2-6,
Nlgn2, Nlrc4, Nlrp10, Nlrp6, Nmb, Nmd3, Nme4, Nmnat3, Noazfp, Nob1, Nol7, Nom1, Nono, Nop53, Nop56, Nop58, Nos3, Notch2, Nox1, Nploc4, Npm1, Npm3, Nprl2, Nprl3, Nr0b2,
Nr1h2, Nr2c2ap, Nr3c1, Sf1, Nr5a2, Nras, Nrbf2, Nrde2, Nrg4, Nrgn, Nrn1l, Nrtn, Nsa2, Nscme3l, Nsd2, Nsd3, Nsf, Nsl1, Nsmce4a, Nsun3, Nsun4, Nsun6, Ntf5, Nthl1, Ntpcr,
Nuak2, Nubp1, Nubpl, Nucleolin, Nudc, Nudcd2, Nudcd3, Nudt17, Nudt4, Numbl, Nup37, Nup88, Nup98, Nvl, Nwd1, Nxpe4, Nxt1, Oard1, Oas1b, Oas1c, Oas3, Oaz2, Obi1, Ociad1, Ocrl,
Odc1, Odf2, Ofd1, Oga, Ogfod3, Oip5os1, Olfm2, Olfml2a, Olr1, Opa1, Optc, Or10j3b, Or10z1, Or1aa2, Or2at4, Or2y3, Or6k2, Or7e176, Or8b3b, Or8b55, Oscar, Oscp1, Osgin1, Ostm1, Otud5,
Otud7b, P2rx1, P2rx3, P4ha1, P4hb, Pabpc1, Pabpn1, Pacrg, Pacs1, Pacsin1, Padi3, Pafah1b2, Pagr1a, Paip1, Paip2, Palb2, Pald1, Palm, Pan3, Papola, Papolg, Paqr5, Paqr7, Paqr8, Parail,
Parp11, Parp16, Parp4, Parpbp, Pars2, Particl, Pbk, Pbrm1, Pcbp2, Pcgf6, Pck2, Pclaf, Pcmtd2, Pcna, Pcnx1, Pcnx2, Pcnx4, Pcsk4, Pctp, Pcyt1b, Pcyt2, Pdcd2, Pdcd6, Pdcl, Pde6h,
Pdf, Pdia2, Pdia6, Pdlim2, Pdrg1, Pdxk-ps, Pdzd11, Pdzd9, Pea15a, Pepf, Pet117, Pex11b, Pex11g, Pex26, Pex6, Pex7, Pfdn1, Pfdn2, Pfkfb3, Pfkfb4, Pfkm, Pfn1, Pfn4, Pgam2, Pgap3,
Pgghg, Pggt1b, Pglyrp2, Phb1, Phf1, Phf20l1, Phf23, Phf3, Phf5a, Phf7, Phip, Phka1, Phrf1, Phtf1, Phtf1os, Phyhd1, Pi16, Pidd1, Pierce2, Pigh, Pigk, Pigm, Pigq, Pigx, Pih1d2,
Pik3cd, Pik3ip1, Pik3r3, Pilrb2, Pinx1, Pip4p1, Pir, Pira1, Pira11, Pira4, Pira7, Pisd, Pithd1, Pkd2l2, Pklr, Pkn3, Pla2g10, Pla2g1b, Pla2g6, Plat, Plaur, Plcg2, Pld2, Pld3, Pld4,
Plek, Plek2, Plekhf1, Plekhm1, Plekhm3, Plekho1, Plin2, Plk1, Plpp7, Plvap, Plxdc1, Plxnb3, Pmel, Pmm1, Pmpca, Pmpcb, Pnisr, Pnkp, Pnldc1, Pnn, Pno1, Pnrc1, Pnrc2, Poc5, Pof1b,
Pofut4, Pogk, Pola1, Polb, Pold1, Poldip2, Poldip3, Pole4, Polg2, Polh, Poln, Polr1a, Rpa2, Polr1c, Polr1f, Polr2c, Polr2e, Polr2j, Polr2k, Polr2m, Polr3h, Polr3k, Pon3, Pop5, Pot1b,
Pou5f2, Ppan, Ppfia1, Ppia, Ppie, Ppif, Ppih, Ppil1, Ppil2, Ppm1b, Ppm1m, Ppp1r18, Ppp1r3e, Ppp2r2a, Ppp4r1l-ps, Ppp4r2, Ppp4r3b, Ppp6c, Ppt2, Pptc7, Ppwd1, Pradc1, Prcd, Prdm11, Prdx2,
Prelid1, Prg2, Prkaa1, Prkar1a, Prkar2b, Prkd3, Prkdc, Prkn, Prmt2, Prmt9, Prokr1, Prorsd1, Pros1, Prpf38b, Prpf4, Prpf40a, Prpf8, Prps1, Prps1l3, Prr13, Prrc2a, Prrc2c, Prrg1, Prrg2, Prrt1,
Prss57, Prss8, Prxl2a, Psd, Psg16, Psip1, Psma1, Psma2, Psma3, Psma4, Psmb10, Psmb3, Psmb4, Psmb5, Psmb6, Psmb7, Psmc1, Psmc2, Psmc4, Psmc6, Psmd10, Psmd4, Psmd6, Psmd7, Psmd9,
Psme1, Psme3, Psmg4, Psph, Pstk, Ptbp2, Ptcd3, Tep1, Ptges3l, Ptgs1, Ptpdc1, Ptpmt1, Ptpn23, Ptpn3, Ptprc, Ptprcap, Ptprs, Pts, Pttg1, Pum2, Pus3, Pus7, Pwwp2a, Pwwp3b, Pycard,
Pyroxd1, Pyurf, Pzp2, Qars1, Qrich1, Qsox2, R3hcc1, R3hdm1, R3hdm2, RAB1, Rab11fip2, Rab14, Rab1b, Rab22a, Rab23, Rab24, Rab2b, Rab38, Rab3a, Rab3gap1, Rab3il1, Rab7, Rab8a, Rabep2, Rabggtb,
Rabif, Rabl6, Racgap1, Rack1, Rad17, Rad21, Rad23a, Rad50, Rad51c, Rad52, Rad54b, Rag2, Ralgps1, Ramacl, Ran, Ranbp1, Ranbp6, Rapgef1, Rapgef3, Rapgefl1, Rars1, Rasa4, Rasal1, Rasd1, Rassf1,
Rassf7, Raver1, Rbbp6, Rbis, Rbm11, Rbm12b2, Rbm14, Rbm15, Rbm17, Rbm25, Rbm28, Rbm3, Rbm34, Rbm38, Rbm39, Rbm3os, Rbm4, Rbm41, Rbm45, Rbm5, Rbm7, Rbm8a, Rbmx2, Rbsn, Rbx1,
Rcc1, Rcc1l, Rcor1, Rcor2, Rdh11, Rdh14, Rdx, Rec114, Reep2, Rela, Renbp, Reps2, Retreg2, Rex1bd, Rexo2, Rfc3, Rfesd, Rftn1, Rfx5, Rgcc, Rgs11, Rgs13, Rhag, Rhebl1, Rhof,
Rhot2, Rigi, Riiad1, Rilp, Rilpl2, Ring1, Rlf, Rlig1, Rlim, Rmdn3, Rmi1, Rmi2, Rmp24, Rnase1, Rnase12, Rnaseh1, Rnf10, Rnf103, Rnf111, Rnf139, Rnf141, Rnf151, Rnf167, Rnf168, Rnf17,
Rnf180, Rnf187, Rnf215, Rnf225, Rnf227, Rnf43, Rngtt, Rnpc3, Rnu12, Rogdi, Romo1, Rp9, Rpa3, Rpain, Rpf1, Rpl10, Rpl10a, Rpl11, Rpl12, Rpl13, Rpl13a, Rpl14, Rpl15, Rpl17, Rpl19,
Rpl21, Rpl23, Rpl23a, Rpl24, Rpl26, Rpl27, Rpl27a, Rpl28, Rpl3, Rpl30, Rpl31, Rpl32, Rpl34, Rpl34-ps1, Rpl35a, Rpl36, Rpl36al, Rpl36a, Rpl37, Rpl37a, Rpl38, Rpl39, Rpl4, Rpl5, Rpl6, Rpl7,
Rpl7a, Rpl7l1, Rpl8, Rpl9, Rplp1, Rplp2, Rpp40, Rps10, Rps11, Rps12, Rps13, Rps14, Rps15a, Rps15a-ps6, Rps16, Rps17, Rps18, Rps19, Rps2, Rps20, Rps21, Rps23, Rps24, Rps25, Rps26,
Rps27, Rps27a, Rps27l, Rps27rt, Rps28, Rps29, Rps3, Rps3a1, Rps4x, Rps5, Rps6, Rps7, Rps8, Rpsa, Rpusd2, Rrad, Rrp15, Rrp1b, Rs1, Rsl1d1, Rsl24d1, Rslcan18, Rsrp1, Rtca, Rtel1,
Rtn2, Rtraf, Rubcn, Rubcnl, Rufy2, Rundc1, Runx3, Ryr1, S100a14, S1pr1, Sae1, Safb, Safb2, Samd10, Samd8, Sap18, Sap18b, Sar1b, Sars1, Sav1, Saxo2, Saysd1, Sbds, Sbno2, Scaf11,
Scamp3, Scamp4, Scarna10, Scarna13, Scarna17, Scarna3a, Scarna3b, Scarna6, Scarna8, Scarna9, Scg5, Scn4a, Scnm1, Scpep1, Scpep1os, Scrn2, Scyl1, Sdcbp, Sdf2, Sdhaf2, Sdhaf3, Sdhaf4, Sdhd, Sebox, Sec14l2,
Sec22a, Sec24c, Sec24d, Sec61g, Secisbp2, Selenbp1, Selenon, Selenot, Sell, Sema4b, Sepsecs, Septin2, Serbp1, Serf1, Serp1, Serpinb12, Serpinb6b, Serpinb7, Serpinb9b, Serpini1, Setd3, Setdb1, Setx, Sf3a1, Sf3b2,
Sap130, Sf3b5, Sfpq, Sfr1, Sgcb, Sgo1, Spp1, Sgsh, Sh2d3c, Sh2d5, Sh3bp5, Sh3glb1, Sh3glb2, Shbg, Shc4, Shisa5, Shprh, Siah1b, Siah2, Sigmar1, Sirt6, Ska1, Ska2, Ska3, Skida1,
Sla2, Slamf9, Slbp, Slc12a9, Slc15a4, Slc16a10, Slc18a2, Slc22a12, Slc23a2, Slc23a3, Slc25a11, Slc25a13, Slc25a2, Slc25a20, Slc25a3, Slc25a40, Slc25a45, Slc25a5, Slc26a1, Slc26a10, Slc26a11, Slc26a7, Slc27a3, Slc29a1, Slc2a4,
Slc30a1, Slc30a10, Slc34a3, Slc35b2, Slc35d2, Slc35f6, Slc35g1, Slc37a1, Slc37a2, Slc37a4, Nat2, Slc38a10, Slc38a2, Sat2, Slc38a7, Slc39a14, Slc39a2, Slc3a2, Slc40a1, Slc41a3, Slc44a2, Slc45a3, Slc45a4, Slc46a1, Slc46a3, Slc4a7,
Slc4a8, Slc51a, Rft1, Slc5a5, Slc61a1, Slc66a2, Slc67a1, Slc67a2, Slc68a1, Slc6a3, Slc75a1, Slc7a1, Slc7a8, Slc8a2, Slc8b1, Slc9b2, Slfn14, Slfn5, Slfn8, Slfn9, Slirp, Sltm, Slx4, Smagp, Smap1,
Smarca5, Smarcad1, Smarce1, Smc4, Smdt1, Smg6, Smim11, Smim15, Smim18, Smim20, Smim24, Smim41, Smim8, Smndc1, Smpdl3b, Smurf2, Smyd1, Smyd5, Snai3, Snapc5, Snhg1, Snhg10, Snhg12, Snhg15, Snhg16,
Snhg17, Snhg20, Snhg3, Snhg6, Snhg7, Snhg9, Snip1, Snn, Snora15, Snora16a, Snora17, Snora19, Snora20, Snora21, Snora23, Snora28, Snora2b, Snora3, Snora30, Snora31, Snora33, Snora34, Snora36b, Snora41, Snora43,
Snora44, Snora52, Snora5c, Snora61, Snora62, Snora64, Snora65, Snora68, Snora69, Snora70, Snora74a, Snora75, Snora78, Snora7a, Snora81, Snord100, Snord11, Snord110, Snord111, Snord12, Snord15a, Snord15b, Snord16a, Snord17, Snord19,
Snord1a, Snord1b, Snord1c, Snord2, Snord22, Snord23, Snord32a, Snord33, Snord34, Snord35a, Snord37, Snord38a, Snord42a, Snord42b, Snord43, Snord45b, Snord45c, Snord47, Snord49a, Snord49b, Snord4a, Snord52, Snord53, Snord55, Snord57,
Snord58b, Snord61, Snord65, Snord66, Snord67, Snord68, Snord69, Snord7, Snord70, Snord71, Snord72, Snord73a, Snord73b, Snord8, Snord82, Snord83b, Snord85, Snord87, Snord88a, Snord88c, Snord89, Snord90, Snord91a, Snord92, Snord93,
Snord95, Snord96a, Snord99, Snrnp200, Snrnp25, Snrnp27, Snrnp70, Snrpa1, Snrpb, Snrpb2, Snrpe, Snrpf, Snu13, Snx10, Snx12, Snx17, Snx29, Acat2, Socs4, Sod1, Sod2, Sofu1, Sp1, Sp3os, Spaar,
Spaca6, Spag1, Spag4, Spag5, Spag8, Spart, Spata17, Spata45, Spata7, Spats1, Spcs3, Spdya, Sphk1, Spi1, Spice1, Spire1, Spmap1, Spmip11, Spmip4, Spns1, Spon2, Spred3, Sptb, Sqor, Sra1,
Srek1, Srp72, Srpk1, Srprb, Srr, Srrm1, Srrt, Srsf1, Srsf10, Srsf2, Srsf3, Srsf5, Srsf6, Srsf7, Ss18, Ssb, Ssmem1, Ssna1, Ssr1, Ssr2, Ssr3, Ssx2ip, St14, St6galnac6, Stap1,
Stat5a, Stil, Sting1, Stk35, Stk38l, Stn1, Stoml3, Stox1, Stpg1, Strap, Strbp, Strn4, Stt3a, Stub1, Stx17, Stx2, Stx5a, Stx7, Stxbp1, Stxbp4, Styx, Sub1, Suclg2, Sucnr1, Suds3,
Sult1c2, Sumf1, Sumf2, Sumo2, Sun2, Supt16, Supt20, Supt4a, Supt6, Surf1, Surf2, Susd3, Suz12, Svbp, Swap70, Syce2, Syf2, Sympk, Syn1, Sync, Syncrip, Syngr2, Syngr4, Synrg, Syp,
Szt2, Tac4, Tada2a, Taf10, Taf15, Taf1b, Taf1c, Taf1d, Taf2, Taf5, Taf6l, Taf7, Taf9, Tagln2, Tal1, Taok2, Tardbp, Tars3, Tasl, Tasor, Tatdn2, Tatdn3, Tbc1d10c, Tbc1d12, Tbc1d25,
Tbp, Tbrg4, Tcaim, Tceal8, Tceal9, Me1, Tcf12, Tcirg1, Tcof1, Tcp1, Tedc2, Tek, Tent5d, Terb1, Terf1, Tesmin, Tex10, Tex14, Tex16, Tex54, Tfr2, Tgds, Tgfbr3l, Tgoln1, Thap2, Thbs3,
Thnsl1, Thoc2l, Thoc3, Thumpd1, Tiam1, Tigit, Timm13, Timm23, Timm8a1, Timm8b, Tinagl1, Tinf2, Tjap1, Tjp3, Tlcd1, Tlcd5, Tle5, Tle6, Tlk2, Tm2d1, Tm4sf19, Tm4sf5, Tm9sf1, Tma7, Tmbim1,
Tmbim4, Tmcc3, Tmed9, Tmem100, Tmem106a, Tmem109, Tmem115, Tmem120b, Tmem128, Tmem141, Tmem150b, Tmem151b, Tmem161a, Tmem170, Tmem177, Tmem183a, Tmem185b, Tmem200b, Tmem218, Tmem219, Tmem223, Tmem230, Tmem232, Tmem240, Tmem248,
Tmem25, Tmem253, Tmem278, Tmem35b, Tmem38b, Tmem40, Tmem41b, Tmem50a, Tmem53, Tmem71, Tmem79, Tmem81, Tmem86a, Tmem86b, Tmem88, Tmem9, Tmem97, Tmprss4, Tmprss9, Tnfaip2, Tnfaip8l2, Tnfrsf12a, Tnfrsf18, Tnfrsf26, Tnfsf13,
Tnip3, Tnks, Tnni2, Tnni3, Tnrc6a, Tollip, Tom1l1, Tomm20, Tomm34, Tomm5, Tomm6, Tomm6os, Top2a, Top2b, Topbp1, Tor2a, Tox4, Lcp1, Tph1, Tph2, Tpi1, Tprg1l, Tpt1, Tpx2, Traf3ip3, Traf6,
Tram1, Trappc2, Trappc4, Trappc6b, Trdmt1, Trem2, Treml4, Trim10, Trim13, Trim28, Trim32, Trim34a, Trim56, Trim58, Trim59, Trim62, Trip11, Trip13, Trit1, Trmt1, Trmt10c, Trmt13, Trmt2a, Trmt2b, Trmt44,
Trp53bp1, Trp53rkb, Trpc1, Tsacc, Tsc2, Tsen15, Tsen2, Tsfm, Tsn, Tsnaxip1, Tspan17, Tspan31, Tspan8, Tspo2, Tsr1, Tsr2, Tsr3, Ttc1, Ttc4, Ttc9c, Ttf1, Tti1, Ttl, Ttll1, Ttll10,
Ttll13, Ttll4, Ttpal, Tubb1, Tubb5, Tube1, Tubg1, Tubgcp3, Tubgcp5, Tusc2, Tut7, Twf1, Txlnb, Txndc15, Txndc9, Txnl4a, Txnrd3, Tyw1, U2af1, U2af2, Uba7, Ubap1l, Ubap2l, Ube2a, Ube2c,
Ube2d1, Ube2d2b, Ube2d3, Ube2e1, Ube2frt, Ube2j2, Ube2l3, Ube2n, Ube2s, Ube2v2, Ube3c, Uba52, Ubn1, Ubr7, Ubxn1, Ubxn11, Ubxn4, Ubxn6, Uck2, Uckl1os, Ufc1, Ufsp1, Ugt1a6b, Uhmk1, Unc50,
Unkl, Uqcc1, Uqcc6, Uqcrfs1, Urb1, Urb2, Urod, Usf2, Ushbp1, Usp15, Usp16, Usp34, Usp40, Usp45, Usp47, Usp49, Usp8, Usp9x, Uspl1, Utp18, Utp23, Utp4, Vamp3, Vangl2, Vars2,
Vash2, Vav1, Vbp1, Vcp, Vcpip1, Vcpkmt, Vdac2, Vegfb, Vegfd, Vgf, Vill, Vma12, Vps13d, Vps18, Vps25, Vps36, Vps37b, Vps37d, Vps52, Vrtn, Vsir, Vtn, Vwa5a, Vwa7, Wac,
Wapl, Wars2, Was, Washc3, Wdhd1, Wdr1, Wdr13, Wdr19, Wdr24, Wdr27, Wdr3, Wdr4, Wdr41, Wdr45, Wdr47, Wdr48, Wdr55, Wdr7, Whamm, Wincr1, Wnk4, Wrnip1, Wsb1, Xbp1, Xiap,
Xkr8, Xkr9, Xpo5, Xpr1, Xrcc2, Yae1d1, Ybx2, Yeats4, Yipf2, Yipf3, Yipf4, Yju2b, Ylpm1, Yod1, Ypel1, Ythdf1, Ythdf2, Ythdf3, Ywhag, Ywhaq, Yy2, Zbed5-ps, Zbed6, Zbtb11, Zbtb11os1,
Zbtb14, Zbtb32, Zbtb37, Zbtb40, Zbtb6, Zbtb8a, Zc2hc1a, Zc3h11a, Zc3h12a, Zc3h13, Zc3h15, Zc3hav1l, Zdhhc13, Zdhhc21, Zfas1, Zfc3h1, Zfp12, Zfp120, Zfp14, Zfp160, Zfp174, Zfp180, Zfp182, Zfp207, Zfp217,
Zfp229, Zfp235, Zfp248, Zfp26, Zfp268, Zfp273, Zfp280c, Zfp280d, Zfp281, Zfp292, Zfp317, Zfp35, Zfp382, Zfp389, Zfp39, Zfp397, Zfp398, Zfp410, Zfp414, Zfp418, Zfp426, Zfp451, Zfp473, Zfp507, Zfp513,
Zfp526, Zfp593, Zfp593os, Zfp599, Zfp606, Zfp608, Zfp617, Zfp619, Zfp622, Zfp623, Zfp629, Zfp644, Zfp646, Zfp654, Zfp661, Zfp668, Zfp692, Zfp706, Zfp707, Zfp715, Zfp740, Zfp748, Zfp764, Zfp768, Zfp770,
Zfp780b, Zfp786, Zfp800, Zfp81, Zfp830, Zfp85, Zfp869, Zfp871, Zfp874b, Zfp939, Zfp953, Zfp963, Zfp964, Zfpl1, Zfr, Zfr2, Zfyve16, Zfyve27, Zic5, Zkscan1, Zkscan3, Zkscan8, Zmiz2, Zmym1, Zmym2,
Zmynd11, Znfx1, Znhit1, Znrd2, Zpbp, Zpbp2, Zpr1, Zranb1, Zranb2, Zrsr2, Zscan10, Zscan12, Zscan2, Zscan21, Zscan25, Zscan26, Zswim8, Zup1, Zwilch, Zwint
